enzyme-linked receptor protein signaling pathway (GO:0007167)
Rattus norvegicus, miEAA, GO Annotations indirect mature

microRNAs (1):
- rno-miR-542-3p
